# AT1G19000 binding targets (part 2 of 2)

Organism: Arabidopsis thaliana
Source: Plant Cistrome DAP-seq (O'Malley et al. 2016)
Assay: DAP-seq on native, methylated leaf genomic DNA
Peaks: 12801
Target rule: peak summit from 1,000 bp upstream to 200 bp downstream of the gene start

Genes with a peak near their start, continued:
AT4G05060, AT5G11020, AT2G44870, AT4G01960, AT3G03890, AT4G23860, EDA12, PHB1, AT5G22720, CYP71, RSH2, MEE51, AT1G12460, AT1G70040, PnsL1, LACS4, AT5G55690, AT5G19270, AT2G22821, AT4G24974, SULTR4;1, AT5G60400, AT1G80150, CXE18, AT4G15020,
AT2G19350, AT4G33666, AT4G12980, AT1G26815, AT4G39470, AT1G20967, AT4G16410, AT4G03728, AT4G14820, SHH2, CYP71B14, AT4G31100, AT5G13980, AT4G37860, CAB2, PTAC13, AT5G65660, AT5G20225, XTH2, AT1G15002, AT1G57850, OFP3, AT1G77040, AT5G57770, MLO14,
AT1G11125, AT3G59480, AT5G46260, AT5G62340, RPL27, AT3G33530, AT2G24530, AT1G69610, AT3G20015, UBL5, CKL13, AT5G58390, AT1G64100, AT4G35730, CSLB02, AT2G40004, GUT2, AT-HSFA5, AT3G51710, AT4G34360, AT2G43880, AT2G28970, GSTF7, LOX3, AT1G16260,
AATP1, STP14, ATL4H, EX1, BZIP53, Tudor1, AT1G28100, EXPA13, AT4G08395, AT5G63170, AT2G16190, STP4, AT1G21560, AT5G24610, AT1G75140, AT1G27565, MIND, AT1G63530, CRU3, AT5G13970, AT5G48590, APG10, AT5G54940, AT5G53750, ABCG8,
STP9, BGAL7, TED4, CRK28, AT5G03495, AT4G36268, AT1G15470, AT5G07330, AT5G44710, AT5G65015, AT3G14120, AT2G37140, AT4G12100, AT3G29270, CYP72A8, AT5G22280, AT5G55830, AT3G26560, AT4G18490, AT5G04810, AT2G25780, AT4G25210, AT3G12345, PP2-A13, AT1G01250,
NDL1, AT3G47510, LIN2, AT5G48440, IBR10, PRA7, AT3G24093, CRT1b, ARI8, GT13, AT5G25360, AT1G15640, LBD21, AT5G61290, AT4G19200, GA20OX4, HOT5, AT5G24206, ATTPS6, GAUT9, ABP1, TAFII15, AGL38, AT2G41250, CCR4,
AT2G07290, AT3G50300, EFS, AT5G07790, AT3G44610, AT5G21222, AT4G26540, AT4G30010, YUC2, PR4, GRXC1, AT3G58150, AT2G33830, PRF5, RLK902, WNK2, CRK, WRKY61, ABCB2, AT3G45570, BGLU12, AT1G09330, AT5G35430, AT4G29490, AT1G23160,
AT1G06148, AT4G15390, GAPA, OCT2, BGAL4, AT1G77700, AT1G35614, AT1G75180, AT1G73750, AT1G04555, TPK4, AT5G40645, AT2G03310, HSFA2, AT1G32030, AT5G43520, MEE14, emb1138, AT3G12950, AT1G28090, AT1G16510, AT5G53320, AT1G12310, SYP131, AT4G15430,
AT5G39730, MIR869, AT3G13677, AT5G41630, AT4G10890, AT5G46871, AT1G53060, AT5G12090, AT2G21210, G6PD1, AT5G42460, AT2G30620, AT1G75360, EXPA21, AK-HSDH II, EMB1270, BCAT-1, AT3G45540, AT3G17620, AT5G11980, AT4G20450, AT5G56040, AT1G14315, AT5G58375, AT3G54500,
AT1G53610, AT5G62570, AT2G25500, AT3G25460, AT4G00600, AT1G23150, AT5G10120, ESL1, SOS5, BCB, EMB2775, AGP30, ACR10, AT1G61760, EMB2024, AT5G48760, scpl26, AT1G32610, SEX4, ProT3, PHF1, AT1G13720, AT4G22510, BASS2, PLR1,
AT2G13363, GPAT1, ACX3, AT1G29070, AT2G17787, AT5G35405, AT3G58240, AT3G19480, TBP1, AT3G18170, AT5G62290, AT4G36580, AT4G31050, AT3G11920, TSM1, CHUP1, PSB27, UBP22, AT5G44470, MTHFR1, AT1G01970, AGL82, AT3G45242, RIK, TIP2;2,
ETFBETA, AT5G05435, AT3G08610, AT3G62550, AT4G32560, AT2G32820, ATB' ALPHA, AT3G42380, GNL1, AT3G10430, AT2G35090, AT1G17860, PHT4;1, PBB1, AT3G12830, LEA, GAMMA-VPE, AT5G66370, AT3G53365, ABF4, AT3G33528, PXN, AT4G14930, AT1G13605, AT1G05780,
PUX5, EXL5, CPK31, DOT3, AT5G38212, CHR11, AT5G23130, AT2G22120, AT4G27740, ABH1, AT3G10020, PFK6, MT3, AT1G26800, AT5G08650, ACX2, ACA4, AT4G01090, EMB1865, CYP707A2, AT5G60680, AT5G10560, AT5G56850, RMA2, AT4G14720,
AT4G08097, AT5G27410, AT3G15240, AT3G11800, AT3G52350, AT5G05420, SPP1, AT3G50120, AT4G17940, CHX9, PUM15, AT3G44580, AT5G61830, AT2G02835, AT4G38370, AT1G27290, CYP89A3, AT5G19570, AT1G07700, AT1G69030, AT2G36980, AT5G42470, EDA10, PAP16, AT3G48410,
AT4G24090, SERAT2;1, AT4G13495, AT3G21380, TPS10, AT3G20680, AT5G03820, AT5G15520, AT2G40995, XRN4, AT2G01580, GATL3, AT5G50270, AT1G20030, AT1G64260, DET1, AT1G56080, AT2G43030, AT4G26920, AT5G67050, AT4G17713, AT1G45163, AT3G06330, CPR1, LHCB5,
AT1G72570, AAE18, SBT1.3, MYB30, HDG4, AT1G79529, AT4G16008, CLC-E, PAP11, AT1G69510, AT3G07340, ATPD, ALN, TCH4, MIOX4, AT3G26720, GDU5, AFB5, FRO5, INV-E, CHLI2, emb1211, KCS9, AT4G31620, AT1G49650,
AT4G08270, DHNAT1, HINT3, AT4G00980, AT5G18360, AT2G32500, NPX1, UGE1, AT4G33290, AT2G25964, GLB3, U6-29, AT1G33260, AT1G21580, TRM3, AT2G29290, AT5G31412, AT2G25590, AT2G04830, AT5G63480, AT5G36210, FLU, AT1G62030, PYRD, AT2G25640,
EXO70E1, AT2G32788, ALDH2B7, AT1G75510, ZAT7, AGL85, AT1G14930, PABN1, AT2G32360, AT1G73780, AT1G56040, CP33, AT1G09460, HT1, AT5G06730, AT3G26610, AT5G53330, AT1G21770, CRR3, ATMDAR2, AT3G05620, UCC1, AT1G76720, RDM4, CSLB04,
AT5G37980, ATG8F, BETAG4, AT5G28642, AT4G38870, AT5G17250, AT4G05230, SCO1, CAT1, BRCC36A, ROC3, AT3G63210, EIF2, AT3G46080, AT1G72645, AT4G13575, AT4G17180, AT1G53760, AT5G60270, AT5G06380, ARA1, AT2G01060, PETE1, AT3G62000, AT2G02490,
AT2G24285, AT4G12090, TLP1, CYP90D1, AT5G05220, AT3G13350, NAC093, APG7, RCA, ATB' BETA, AT2G31150, AT1G74070, AT1G43040, AT2G22580, AT3G11580, AT1G01230, AT3G13130, AT3G10930, AT5G14510, AT5G17850, MLP31, AT1G78880, ATA20, AT1G14890, AT2G06002,
AT1G74470, AT1G57600, TUA3, HDG3, AT1G27660, AT3G46840, AT5G56440, AT1G07100, PDIL2-3, AT4G28915, AT3G42780, ARR15, RBL, AT2G02410, AT2G05160, bHLH38, AT4G15050, LpxC3, AT4G39753, AT1G33810, ARL, AT2G20670, AT5G03830, UMAMIT20, CAT2,
AT3G32180, AT1G51130, AT1G76380, AT1G23149, PI4K GAMMA 7, AT4G38405, AT3G04000, XRN2, AT3G31430, ICK1, AT3G53080, HAK5, AT4G30000, AT1G22480, AT1G30730, AT4G21920, ATI2, AT1G50930, AT1G29965, FBA5, AT4G01935, SK12, ABCG39, AT5G44690, TBL20,
AT2G09388, NAC1, SDG20, AT3G23950, GAT1_2.1, GUS1, AT2G38420, AT4G05091, AT5G53905, PYK10, AT1G62410, NAI1, AT2G42190, HIPP21, AT1G23980, AT3G16990, AT2G35680, FAB1B, AT1G63860, UNE1, EMB2771, HA4, AT5G41690, AT1G53801, AT4G24780,
AT3G55580, AT4G20150, AT3G17570, AT3G02640, eIFiso4G1, PDIL1-5, MAP70-5, AT5G10540, HMG1, AT3G56320, LCR59, AT1G14270, AT5G10700, AT1G68845, AT1G06360, SOS4, AT4G08670, KELP, AT5G65360, AT1G62290, AT3G51250, AT5G44575, AT4G12850, AT3G63400, ACX5,
PIF4, ATTRX4, AT5G63500, AT5G08180, AT2G26695, AT2G14095, AT1G17160, AT2G29340, PPCK2, AT3G23245, AT1G10657, AT4G16220, AT1G13010, DL3, AT1G44180, AT5G62760, AT3G18430, AT5G25040, AT5G50110, AT2G37960, SCPL51, LIL3:2, AT4G33700, PSBQA, LCR75,
AT3G20230, AR781, NAI2, AT4G05240, PTR6, AT4G30940, AT1G13810, AT3G43240, RMA3, AT3G01326, DEK1, AT3G30768, AT2G33793, AT1G12810, AT1G70190, AT5G63690, XID, CYCB1;3, AT1G19140, AT1G69090, AT3G42850, MRU1, AT5G03990, ATG8E, AT5G57650,
AT3G25660, GA20OX1, AT1G32172, AT1G68490, DTX35, Tic32-IVa, AT1G34200, AT5G44660, AT5G58820, AT3G14240, AT2G20595, FRA3, AT4G37190, ROL5, AT5G44860, AT4G06583, FTSH11, GRIK1, PDF1A, AT1G63295, AT2G28960, STI, AT3G22550, AT1G54260, WRKY42,
CAB1, RABA4C, AT3G59110, AT1G20360, AT3G22210, PAP1, emb2410, ESC, AT1G16489, SUVH7, AT1G78865, AT4G26485, AT5G58090, SCRL6, NF-YC7, AT3G45673, AT4G38900, AT2G44798, AT5G52880, RPA2, AT1G14230, SNOR37-2, AT3G26750, AT1G55960, AT5G17540,
AT1G43665, RLP27, LBD27, AT5G14540, AT4G19070, LON2, GPAT6, AT1G64490, AT2G36770, CPFTSY, AT4G28740, AT1G11340, AT1G54775, AVP1, NQR, AT5G41960, PLA2-BETA, AT2G23020, AT2G12646, AT5G44940, AT2G04360, AT5G18260, AT5G44306, AT1G56220, FBA4,
AT1G01890, PTAC5, AT3G58260, AT1G59920, IMPA-2, AT4G17350, AT2G16020, AT1G63522, NSH3, AT1G15045, AT3G56570, MCM3, AT1G24320, RPL12-A, AT5G46877, AT3G19515, AT2G12475, SBP1, AT1G55152, AT3G27470, AT1G70770, AT3G62580, AT3G10860, AT3G06390, AT5G26800,
RAD5, AT1G26620, MCCB, ATG18G, AT5G16920, PLAT1, PMAT1, AT5G45660, TPR2, AT1G11915, AT1G02370, BETA-TIP, ZIP10, PCME, AT3G46450, AT1G17147, AT4G27130, AT3G07660, AT4G31875, AT3G04854, AT5G12960, GLY2, AT2G48100, AT1G27930, NAC102,
TBL7, AT1G69160, ATSAC1, AT3G29720, QQS, ABCB13, ELF6, AT1G66810, ATM2, AT3G25790, AT5G49710, AT4G18975, PSRP3/1, AT3G05100, AT1G80200, AT2G34580, AT5G50801, AT1G55220, AT2G33051, NOV, AT3G54210, AT2G03200, AT4G09775, AT4G11910, AT1G06925,
AT4G10596, AT2G17033, TUB8, AT1G43145, AT2G47120, AT5G24490, CYP706A7, VLN2, AT4G27450, AT1G48170, AT5G40945, PNC2, AT3G05625, ANK, NFS1, GR-RBP2, SAR1, AT3G32160, CPK6, AT2G24395, ABCG18, RLP9, GRF2, AT1G79080, BT5,
AT3G29240, AT3G04590, AT2G10921, AT3G21650, AT4G10470, CRC, PTAC3, AT1G70270, AT2G33160, AT3G51150, AT4G12870, GLB1, AT5G35810, UMAMIT6, AT2G04790, AT1G61980, AT3G13062, AT3G60647, AT4G20220, AT5G59230, AT5G47900, MIR859, AT5G02280, AT3G19800, DIP2,
AT2G20921, AT1G52820, AT5G59700, AT3G19660, HR4, AT5G52710, HXK1, ATGA2OX1, AT3G50337, AT4G33930, AT1G19320, AT4G36390, AT2G25400, AT3G23880, LigB, AT3G57360, AT1G53815, AT3G26760, AT3G56740, AT5G06370, AT5G38440, AT3G18420, AT5G46040, AT5G39580, AT1G03100,
MED19A, AT5G49152, AT5G67610, PPR2, MYB24, AT3G04600, AT1G32280, QUA3, BNQ3, AT3G30820, NAC052, AT1G67020, CYCA3;1, RALF1, AT3G61390, MGD1, AT3G14595, AT1G19740, PIP2B, ABCF1, MYB76, LHCB4.3, AT5G62750, AT2G24290, RP1,
AT4G30490, AT1G12960, AT5G20580, AT1G30790, KAT5, RALFL11, AT5G09711, AT1G20490, RUB3, AT4G14165, AT4G27700, AT1G66000, NAS1, AT5G10530, J11, AT1G31490, AT5G03980, pde191, XND1, AT5G35610, MYB22, AT4G09530, BRS1, ACS6, AT3G19880,
AT3G46270, HSFB4, AT5G53635, PTR5, AT4G03120, PLP1, AT5G15175, AT2G25890, AT5G09300, CJD1, AT3G17780, AT5G22920, AT2G39560, UMAMIT19, AT1G49180, AT1G18485, AT1G19373, BBX15, AT1G48580, STP1, AT1G69890, AT4G33840, NHL12, AT4G20210, GSL05,
AT3G24100, PDE312, AT5G42420, OHP2, AT4G09770, AT2G06095, AT2G06906, OLI2, AT1G33420, MYBL2, SCRL5, FDM5, AT4G29950, AT3G05975, AT2G34620, AT3G19230, SR34a, AT5G52090, AT2G05400, AT5G61620, HSFA6B, AT5G25790, TBL36, AT4G01328, LINC1,
CIPK17, TDT, AT3G32920, AT1G49290, AT3G59670, MIR418, AT5G61970, AT1G29730, LCR37, AT2G24681, HTB9, AT4G04340, AT5G59385, CYP702A1, AT3G53550, AT5G54585, AT1G33475, ATXRCC1, AT1G17400, AT2G39170, AT3G09480, AT1G19200, AT2G21110, AT1G24040, AT5G07870,
PBP1, FUT10, AT3G58440, AT3G59180, LCR21, RHA2B, AT2G29300, AT5G09655, AT2G44120, ROPGEF1, SNRK2-8, AT4G22635, AT5G22120, AT5G25290, AT5G42060, AT1G21550, AT3G43540, AT2G37370, ECT4, SUC1, OXS3, KINESIN-12B, LACS3, AT5G08520, LQY1,
RBCS3B, AT1G28815, AT3G13700, MSL3, AT3G58180, CYCB3;1, AT2G37470, AT5G18610, AT1G30475, NAP5, AT3G15115, AOR, EMB3114, PANK2, GRXS13, AT5G56325, ACDO1, AT1G13920, AT1G21780, MEF22, AT3G04721, AT1G03610, AT2G13290, ATKDSA2, AT4G35750,
CLC-A, AT1G27050, AT3G03000, AT4G20820, AT5G65030, AT4G25940, AFR, CRR22, AT1G10740, AT5G51390, AT5G41500, AT5G56865, AT5G39240, AT1G54680, AT5G65570, PORA, AT5G49120, AT1G56230, AT1G36350, IQD3, AT5G06670, AT2G15029, AT5G06440, SULTR3;5, AT1G53560,
WRKY62, TRM8, ROF1, IMP4, ECI1, AT3G09032, AT5G19950, GH9B13, AT5G19473, AT1G77330, COR27, AT1G03920, AT4G30690, LHCA4, TBL8, FSD1, CB5-E, TAF11, AT5G27440, AT1G48490, AT4G12950, AT1G15650, SEOR1, NRPB7, AT5G03360,
XDH2, HAT2, AT3G30770, GDH1, LHCB2.2, AT5G54540, AT4G29654, PP2-A11, AT1G22680, FAB1C, AT3G13800, AT1G80950, APE2, AT5G36925, AT3G29633, SUVH3, AT5G45990, EXO84B, AT1G56050, AT3G20260, AT1G57775, CKB2, AT4G33100, HB52, XRN3,
XTH29, AT3G47341, AT2G29310, ARR4, AT5G19130, EDE1, THA2, NRP1, AT2G17630, GAMMA CA3, ZAR1, AT3G08740, AT1G05990, KICP-02, AT1G16040, SCPL27, AT5G41109, AT5G49530, AT5G57887, PDF2.1, NPR3, AT1G52220, AT3G26920, emb1417, NAMT1,
HPR, AT1G26450, AT1G20735, AT5G19190, AT1G52342, TOM3, AT5G25102, AT1G20300, AT1G09730, AT3G23180, AT5G05200, AT4G10620, AT5G23989, AT1G09157, AT1G60913, BS14A, FAD5, AT1G64572, BGLU45, AT1G24220, AT4G34910, MEE4, AT1G68568, AT1G03687, CLE6,
AT4G08360, SNRK2.1, MLS, AT2G13840, YUC6, AT3G25130, CSLB03, CPSF100, AT2G24755, AT1G24050, CSP3, AT2G19890, AT1G58245, AT1G52155, CYP718, IQD28, AT2G15740, FPS1, AT3G52680, AT5G54880, BGAL8, ALY3, AT1G02420, E1 ALPHA, AT1G76600,
PLPB, AT2G24696, MIR865, AT2G16586, TIM17-1, BGLU17, AT5G44300, APT2, PRH75, AT2G35880, AT3G59620, AT5G05510, AT4G26410, AT4G38940, BBX32, CLE2, AT4G31260, AT5G25425, AT2G28426, AT1G57710, AT3G61763, GUN1, SIGF, AT4G31080, AT3G23510,
ATL15, NTMC2T6.2, AT1G50270, AT3G23970, AT4G16790, AT3G04525, PSRP4, AT5G50310, NAC6, PTAC6, AT2G19340, MIR391, AAP8, AT1G65870, AT5G59940, AT2G46550, AT5G14920, DELTA-VPE, RUP1, AT5G11880, AT3G12460, AT5G57655, AT3G07260, AT3G45410, AT3G12290,
AT4G38410, AT4G35150, ALB3, AT5G49600, AT4G09012, AT3G56360, AT3G43180, AT2G01755, AT3G62930, Tic22-IV, AT5G51170, BRXL4, TTG1, AT2G37900, AT1G24300, AT5G04460, AT3G47800, AT2G05330, AT1G15010, PERK10, AT3G22570, AT4G17740, IAA30, ACHT5, NIC1,
PUB14, AT3G23090, WAKL5, AT3G11490, AT4G28290, ERF15, AT4G03113, AT5G62140, AT1G68250, BCP1, AT2G22660, CYCA3;4, AT5G12920, AKR2, MIRO1, LDL2, AT4G31070, AT5G53570, AT1G51400, DPE1, AT1G15890, AT3G50123, DYL1, AT2G42640, AT2G37160,
AT4G08691, PRA1.F1, ELI3-1, AT1G80890, AT4G26555, AT5G61100, SKIP3, ABCB14, AT1G14686, AT1G78060, AT1G13609, LCR35, RFI2, AT2G26500, BRCA2B, AT5G27400, GATA5, AT5G24155, AT3G30845, AT1G80140, AT3G50720, AT1G64010, AT1G66310, AT2G42720, AT1G27000,
MBF1C, AT1G07220, TPS13, MYB104, CYP77A6, AT4G17250, CCL, TOPII, GBF1, MIR823, AT5G02160, MIR825, AT5G51030, AT3G63380, PSBW, AAC2, AT5G63520, ZIF1, AT4G32270, AT4G11355, AT2G40110, AT3G50710, AT3G59040, EBF2, HEMA2,
AT5G55650, SCAMP4, AT1G19070, AT2G28330, AT1G75460, F2KP, AT1G65990, AT3G53668, AT5G64270, LAP5, RABH1e, AT1G63600, AT2G34315, AT3G07750, AT5G10060, AT5G62770, HTA13, AT4G14990, AT1G01240, ZW18, AT2G40008, AT5G17500, RALFL15, XERO1, AT3G53650,
CYP38, UBC6, EB1a, AT5G54170, AT1G67820, AT5G42530, AT4G09587, AT3G30390, AT1G17030, AT1G21500, AT4G28775, AT5G15280, FED A, AT2G29654, SCPL13, GDH2, AT3G28956, AT3G15920, REF4, WRKY46, AT1G18990, CEG, STY46, AT1G47495, AT1G45230,
IPP2, CPN60A, AT4G00985, KAPP, AT4G32765, AT4G22350, HTA2, PCR1, AT4G08151, AT4G27720, CLS, SNG1, ANN5, AT5G44530, AT4G35410, GalAK, COR47, AT1G06930, LCR4, AT4G15545, AT1G73710, AT2G38410, AT1G06050, AGP24, AT5G46780,
AT4G05071, PMR6, AT5G55530, AT1G17850, AT1G49260, AT4G34035, AT1G69680, MLP329, FUT13, AT4G30680, AT2G46910, GHS1, GXM3, AT1G10340, AT3G58450, AT4G29960, AT2G28720, RAP2.6, AT2G22941, AT2G37950, AT1G14205, CYP81F2, AT2G37150, AT1G10610, AT2G36170,
PDE135, AT1G05291, AT3G61950, HSP17.6II, AT1G04470, PFA-DSP3, AT5G29624, TAPX, DCL4, ATK1, UBC18, AT3G56920, AT3G23955, RGP5, RABG3E, AT4G25433, AT4G36790, MIR861, AT4G19590, AT5G30520, CYP89A6, AT4G35670, ATS2, AT3G09990, AT5G34882,
NAP12, PIRL5, LHCB4.1, AT2G29065, PP2C74, AT1G68580, AT1G63105, AT4G14500, AT4G08530, BRG3, AT5G66520, MUTE, AT1G80780, AT1G47740, ATCHR12, AT4G02180, CP12-2, DNMT2, AT1G73560, AT3G09590, PSBX, RbcX1, AT4G14270, BEH1, AT5G48340,
NF-YC4, CAMBP25, AT5G56690, AT5G64380, ETR1, PHS1, AT1G59880, AT2G47670, HCF173, PAP85, AT5G26270, AT4G14260, AT2G01070, AT5G28052, CHX17, AT1G60410, AT5G63000, AT3G48640, AT5G52980, CLC-F, AT5G47590, AT1G03220, bZIP1, ULT1, AHL19,
KING1, AT4G24380, AT4G36590, AT1G48200, AT3G20557, ACA3, TPS9, FOLK, AT1G11572, AKINBETA1, AT4G26288, AT5G53720, AT4G28181, AT3G60520, TIM9, SIG4, AT4G05523, CYP704B1, AT2G16225, EXPB3, AT1G07119, AT5G51180, AT1G03320, AT1G26520, AT1G07985,
ICME-LIKE1, AT3G09470, HAM3, UGT84A3, SULA, LTL1, AT3G09490, RSH3, AT3G18450, AT2G05970, AT3G52060, AT5G26300, UPB1, AT3G15450, AT1G70944, AT2G15560, ASPG1, AT3G59120, IQD27, STY17, GPX1, AT5G35120, AT5G58120, AT1G73480, NUDT11,
STIPL1, AT4G21140, PYL10, AT5G57500, SKIP1, AT1G12451, PSRP5, BGAL15, PSAH2, CRY2, AT2G35390, AT5G27770, HHP2, AT4G16630, PP2-A12, AT4G38060, PBB2, HDR, AT3G19610, QSOX1, AT5G04160, AT1G09400, AT1G64195, AT1G17200, AT2G38870,
AT4G33110, AT3G15358, AT2G45610, AT1G35180, AT5G44080, AT3G28480, HVA22J, RPS2, MGL, AT4G37920, BRC1, AT4G01600, AGL15, AT-HSFB2B, AT1G03230, AT1G50470, HSC70-1, AT3G43750, AT5G42490, AT4G21192, AT5G20030, AT3G09863, AT3G56330, AT1G70860, AT1G74570,
CIP8, AT1G50410, AT5G21030, TPS04, DEG10, AT5G26320, AT5G27530, PIL6, RHD4, AT3G14910, CSY2, CRB, AT1G60590, AT5G64590, AT1G52720, AT5G16650, AT5G39630, AT3G16220, CNX2, AT5G52010, AT5G14470, AT4G04190, AT3G28710, ZIP8, AT3G13404,
AT1G11920, AT3G11420, AT3G10912, AT3G57960, AT3G27555, AT4G02930, AT1G35150, AT1G32630, AT4G22840, GSTU2, FIB2, scpl33, CPK14, YSL5, AT1G80640, AT1G29640, AT4G09040, AT1G07210, AT5G06560, AT1G24256, AT2G32470, ASE3, PGL5, IREG2, GLR3.4,
AT5G19970, AT5G21940, RBP1, BGLU40, AT5G47380, ADG1, AT1G21835, CUE1, AT5G49580, BGAL9, MEE27, AT3G44810, AT2G05645, AT5G20810, APM1, DET3, AT5G65910, AT1G22630, AT1G80630, MIR172b, SNL4, CSLA14, AT3G62570, AT1G36970, AT2G02103,
AT5G23970, AT5G02650, AT1G62510, AT3G23270, AT3G22230, AT3G14140, GMI1, GDPD2, AT5G66710, PRPL35, AT2G43470, AT1G68140, MAP2A, AT1G15610, ECR1, FIP1, AT4G39610, AT5G53840, SAC52, AT1G80000, AT1G52070, AT4G09120, HMGB2, AT4G36980, SNOR77,
AT3G55485, AT4G32265, AT1G14210, AT3G09020, J3, AT4G28430, BBX28, AT4G14160, AT3G48390, AT4G37510, SMP1, AT3G29185, AT5G03180, AT1G33480, TGA9, WPP3, TRZ4, AT1G22651, AT2G30050, SARD1, PIN6, RUG3, AT5G20180, AT4G37432, MEB1,
AT5G03350, AT5G51880, ATG2, AT1G75640, RALFL20, CYP71B3, AT1G09260, AT1G16270, APO2, ERD15, AT1G77525, AT4G03590, RAB7A, AT5G61280, LHCA2, PHT1;9, AT4G28080, LAP1, AT3G51930, AT1G79120, IBR3, SAPX, AT5G06700, AT1G64360, AT1G75190,
ADA2B, AT1G72640, CDC6, AT5G35170, CPUORF47, AT4G38932, RGL2, AT1G12470, AT5G53650, AT1G48598, AT1G72820, AT1G75960, GolS10, HRS1, AT3G27210, AT4G10910, AT5G55565, AT3G56410, AT4G13220, AT1G17450, AT2G04900, SAB, AT4G23360, AT1G34380, RD28,
AT3G12350, HDT4, CDC20.2, AT5G44705, CRK42, DFD, LGT8, AT1G31270, AT5G62650, HAP6, SWEET17, AT4G36470, YUC5, AT5G06970, SKIP2, scpl30, AT4G05620, EMB2453, AT5G18940, AT3G24542, EMB3105, MYB27, FAS2, AUR2, PnsB4,
AT5G10390, AT3G24250, AT2G17340, AT1G13650, OZF2, AT4G00238, AT2G40500, NINJA, AT3G25470, AT4G14490, AT2G34160, PKS4

Family: MYBrelated
Product: Homeodomain-like superfamily protein
GEO sample: GSM1925503
